Organism: Mus musculus
Source: miEAA, miRBase Chromosomes precursor

microRNAs (92):
- mmu-mir-5116
- mmu-mir-18b
- mmu-mir-1298
- mmu-mir-452
- mmu-mir-384
- mmu-mir-7093
- mmu-mir-223
- mmu-mir-463
- mmu-mir-106a
- mmu-mir-878
- mmu-mir-465d
- mmu-mir-542
- mmu-mir-3112
- mmu-mir-500
- mmu-mir-504
- mmu-mir-764
- mmu-mir-98
- mmu-mir-883a
- mmu-mir-718
- mmu-mir-105
- mmu-mir-6382
- mmu-mir-1970
- mmu-mir-1912
- mmu-mir-465c-2
- mmu-mir-680-2
- mmu-mir-501
- mmu-mir-5132
- mmu-mir-547
- mmu-mir-767
- mmu-mir-7673
- mmu-mir-6384
- mmu-mir-1911
- mmu-mir-503
- mmu-mir-883b
- mmu-mir-871
- mmu-mir-465b-2
- mmu-mir-363
- mmu-mir-421
- mmu-mir-5617
- mmu-mir-880
- mmu-mir-6383
- mmu-mir-450a-2
- mmu-mir-1264
- mmu-mir-19b-2
- mmu-mir-450b
- mmu-mir-672
- mmu-mir-351
- mmu-mir-362
- mmu-mir-3620
- mmu-mir-374b
- mmu-mir-3475
- mmu-mir-7646
- mmu-mir-532
- mmu-mir-3552
- mmu-mir-505
- mmu-mir-20b
- mmu-mir-465c-1
- mmu-mir-201
- mmu-mir-361
- mmu-mir-325
- mmu-mir-3110
- mmu-mir-224
- mmu-mir-652
- mmu-mir-7092
- mmu-let-7f-2
- mmu-mir-92a-2
- mmu-mir-3473a
- mmu-mir-188
- mmu-mir-741
- mmu-mir-743a
- mmu-mir-1198
- mmu-mir-465b-1
- mmu-mir-465a
- mmu-mir-3113
- mmu-mir-2137
- mmu-mir-676
- mmu-mir-881
- mmu-mir-222
- mmu-mir-448
- mmu-mir-1906-2
- mmu-mir-743b
- mmu-mir-3472
- mmu-mir-717
- mmu-mir-471
- mmu-mir-221
- mmu-mir-450a-1
- mmu-mir-374c
- mmu-mir-470
- mmu-mir-742
- mmu-mir-322
- mmu-mir-7091
- mmu-mir-509

microRNA set: Chromosome X
